Therapeutic Target Database, successful target

Drugs by highest clinical status
Approved: Etonogestrel (binder); Megestrol (binder); Desogestrel (modulator); Estradiol valerate/dienogest (modulator); Progesterone (agonist); Norgestimate (agonist); Levonorgestrel (binder); Dydrogesterone (agonist); Norethindrone (agonist); Medroxyprogesterone (agonist); Ethynodiol Diacetate (binder); Ulipristal (modulator); Segesterone acetate; ethinyl estradiol (modulator)
Phase 3: Nestorone (agonist); NPC-01 (agonist)
Phase 2: MK-8342 (agonist); ONAPRISTONE (modulator); Vilaprisan (antagonist); Tosagestin (agonist); Virexxa (inducer); S-PRAnt (antagonist); Telapristone (antagonist); BAY 86-5044 (inhibitor)
Phase 1: PF-2413873 (antagonist)
Discontinued in Phase 3: Asoprisnil (modulator)
Discontinued in Phase 1: Org-31710 (modulator)
Terminated: RU-46556 (modulator); BAY-39-9624 (agonist)
Investigative: GSK-325971A (inhibitor); GSK-1564023A (inhibitor); ZK-136798 (modulator); ORG2058 (agonist); GSK-008A (agonist); 6-(3-Nitro-phenyl)-3H-benzothiazol-2-one (inhibitor); 5-(2-oxoindolin-5-yl)-1H-pyrrole-2-carbonitrile (inhibitor); 1-Benzyl-3-phenylquinazoline-2,4(1H,3H)-dione (inhibitor); 5,N-Dihydroxythalidomide (inhibitor); 3,3-dimethyl-5-m-tolyl-2,3-dihydro-1H-inden-1-one (inhibitor); GTPL8662 (antagonist); 4-(2,4-diethyl-1H-pyrrol-3-yloxy)benzonitrile (inhibitor); 3-Phenyl-1-propylquinazoline-2,4(1H,3H)-dione (inhibitor); Lecanindole D (inhibitor); PF-02367982 (inhibitor); ZK-112993 (modulator); 2-(4-Amino-3'-chloro-biphenyl-3-yl)-propan-2-ol (inhibitor); 3-(3,3-dimethyl-2-oxoindolin-5-yl)benzonitrile (inhibitor); Tanaproget (inhibitor); ZK-114043 (modulator); 2,2,4-Trimethyl-6-phenyl-1,2-dihydro-quinoline (inhibitor); [3H]methyltrienolone (inhibitor); WAY-255348 (inhibitor); LGD-5552 (inhibitor); AL-43 (inhibitor)

Function: Depending on the isoform, progesterone receptor functions as transcriptional activator or repressor. The steroid hormones and their receptors are involved in the regulation of eukaryotic gene expression and affect cellular proliferation and differentiation in target tissues.
Class: Nuclear hormone receptor
Synonyms: PR; Nuclear receptor subfamily 3 group C member 3; NR3C3
Gene: PGR
Target: Progesterone receptor (PGR)
